Organism: Mus musculus
Source: Gene Ontology annotations (part 5 of 7)
Aspect: cellular component
Further genes annotated only to more specific terms: 5237
Evidence codes: EXP inferred from experiment; HDA high-throughput direct assay; IBA biological aspect of ancestor; IC inferred by curator; IDA direct assay; IEA electronic annotation; IGI genetic interaction; IMP mutant phenotype; IPI physical interaction; ISA sequence alignment; ISO sequence orthology; ISS sequence or structural similarity; NAS non-traceable author statement; TAS traceable author statement

Genes annotated directly, continued:
- Piwil1: located in, IDA PMID:11578866; IDA PMID:12062093; IDA PMID:14736746; EXP PMID:16787948; 5 more
- Insc: located in, EXP PMID:21816348; IEA; ISO
- Gsdma: located in, IDA PMID:10967128
- Zfp36l1: located in, IDA PMID:11796723; IDA PMID:24700863; IDA PMID:24733888; IEA; 1 more
- Fmn1: located in, IDA (part of fibroblast) PMID:16480715; IDA (part of mammary gland epithelial cell) PMID:16480715; IDA PMID:8798555; IDA (part of kidney epithelial cell) PMID:18560567; 1 more
- Pick1: located in, IDA PMID:7844141; ISO
- Scgb1a1 (secretoglobin, family 1A, member 1): is active in, IBA | located in, IDA (part of epithelial cell; part of left lung epithelium) PMID:8813084; IDA (part of epithelial cell; part of right lung epithelium) PMID:8813084; IDA (part of epithelial cell; part of bronchiole epithelium) PMID:8813084
- Dennd3 (DENN domain containing 3): located in, EXP PMID:28249939; IEA
- Trex1: is active in, IBA | located in, IDA PMID:17355961; IDA PMID:20511593
- Taf7: located in, IDA PMID:12665565
- Cited1: located in, IDA PMID:14673158; IDA PMID:17615577; IEA; ISO
- Dph1: located in, EXP PMID:11527402; IEA; ISO
- Larp1: located in, ISS; IEA; ISO; ISA PMID:10878606
- Elk3: located in, IDA PMID:20304071
- Pkmyt1: is active in, IBA | located in, IDA PMID:20083600
- Pan3: is active in, IDA PMID:18625844 | located in, ISS; IEA; ISO
- Rangrf: located in, EXP PMID:18184654; IEA; ISO
- Dnajc3: located in, IDA PMID:8666242
- Knl1: located in, IDA PMID:35167144; IEA
- Zfp36: is active in, ISO | located in, IDA PMID:11796723; EXP PMID:11886850; EXP PMID:15014438; IDA PMID:15814898; 8 more
- Hspa12a: located in, EXP PMID:30679749; IEA
- Rps7: located in, NAS PMID:25901680; ISS; IEA; ISO
- Homer2: is active in, IBA | located in, IMP PMID:10493740; ISS; IEA; ISO
- Gcg: located in, IDA PMID:17928203; IDA PMID:19915011; IDA PMID:21234744
- Ywhah: is active in, IBA | located in, NAS PMID:12176032; IDA PMID:9738002; IEA
- Fem1b: is active in, ISO | located in, EXP PMID:15601915; IDA PMID:21723927; ISS; IEA; 1 more
- Bst2 (bone marrow stromal cell antigen 2): colocalizes with, ISS; ISO | located in, IEA
- Slc5a5: located in, IDA PMID:18372236; IEA; ISO
- Kctd11: located in, IDA PMID:12186855
- Cacybp: located in, IDA PMID:11927578; IEA
- Kctd20: is active in, IBA | located in, IDA PMID:24156551; IEA
- Klhdc3: is active in, IBA | located in, IDA PMID:12606021; ISS; IEA; ISO
- Cul3: is active in, ISO | located in, IDA PMID:24863065; ISS; IEA; ISO
- Sptbn5 (spectrin beta, non-erythrocytic 5): located in, IEA; ISO PMID:23704327
- Ddx4: located in, IDA (part of spermatocyte) PMID:10781947; IDA (part of spermatid) PMID:10781947; IDA (part of oocyte) PMID:10781947; IDA PMID:12798292; 6 more
- Abl1: located in, IDA (part of neuron) PMID:11864995; IDA PMID:9636171; IEA; ISO
- Map2: located in, IDA PMID:15656993; ISO
- Aox4: located in, EXP PMID:18981221; IEA
- Elavl4 (ELAV like RNA binding protein 4): located in, EXP PMID:16554442; IDA PMID:18218628; EXP PMID:21288476; EXP PMID:22387028; 2 more
- Pmm1: located in, IDA (part of Purkinje cell) PMID:16115222; IEA
- Hprt1: located in, IDA (part of Purkinje cell; part of cerebellum) PMID:8193672; IDA (part of pyramidal neuron; part of hippocampus) PMID:8193672; IEA; ISO
- Rabl6: located in, ISS; IEA; ISO PMID:17962191
- Grin1: located in, IDA PMID:12414093; ISO
- Fxr2: is active in, IDA PMID:11875043 | located in, IEA; ISO
- Pttg1: located in, IDA PMID:17325031; IEA
- Nfat5: located in, IDA PMID:11934689; IEA; ISO
- Tubd1: is active in, IBA | located in, IDA PMID:10753753; IEA
- Fam20a (FAM20A, golgi associated secretory pathway pseudokinase): located in, IDA (part of odontoblast; part of ameloblast; part of gingival epithelium) PMID:21549343
- Bcl10: is active in, ISO | located in, IDA (part of CD4-positive, alpha-beta T cell) PMID:12867038; ISS; IEA; ISO; 1 more
- Lzts2 (leucine zipper, putative tumor suppressor 2): located in, IDA (part of fibroblast) PMID:23275340; IEA
- Brat1: is active in, ISO | located in, IDA PMID:25631046; IEA; ISO
- Dstyk: is active in, IBA | located in, IDA PMID:23862974; IEA; ISO
- Snai1: located in, IDA PMID:12832491; IEA; ISO
- Virma (vir like m6A methyltransferase associated): located in, IDA PMID:29547716; IEA
- Actn4: located in, IDA PMID:12960352; ISS; IEA; ISO
- Naa15 (N(alpha)-acetyltransferase 15, NatA auxiliary subunit): is active in, IBA | located in, IDA PMID:12888564; IEA; ISO
- Atg14: located in, EXP PMID:20639694; IEA; ISO
- Myo3a: located in, EXP PMID:26754646; ISS; IEA; ISO
- Aqp4: located in, IDA PMID:18718702; ISO
- Npr2: is active in, IDA PMID:23127564
- Id3: located in, IDA PMID:8083744; IDA (part of myelinating Schwann cell; part of sciatic nerve) PMID:9418957; IDA (part of immature Schwann cell; part of sciatic nerve) PMID:9418957; IEA
- Myo1c (myosin IC): is active in, IBA | located in, EXP PMID:11030652; EXP PMID:12490950; EXP PMID:16492791; IEA; 1 more
- Usp15: is active in, ISO | located in, EXP PMID:24852371; ISS; IEA; ISO
- Rac2: located in, IDA PMID:12176888; IEA
- Oga: located in, EXP PMID:24563466; IEA; ISO
- Ppp5c: located in, EXP PMID:21994940; IEA; ISO
- Slc30a5: located in, IDA PMID:17101726; IEA
- Tnip1: located in, IDA PMID:10385526; IEA
- Eya3: located in, EXP PMID:10490620; IEA
- Cyth3: located in, IDA PMID:11445584
- Ptgis: located in, IDA PMID:10385625
- Cep57: located in, IDA PMID:12954732; IEA
- Ppp1r3g: located in, IDA (part of hepatocyte) PMID:21471512
- Trio: is active in, IBA | located in, EXP PMID:16943433; IEA
- Tdrd6: located in, EXP PMID:17141210; IDA PMID:19345099; EXP PMID:27149095; EXP PMID:28263986; 1 more
- Nifk: located in, IEA; ISO; ISO PMID:11342549
- Socs5: located in, NAS PMID:12242343
- Ntrk3: located in, IDA (part of CNS neuron (sensu Vertebrata); part of trigeminal ganglion) PMID:10207144
- Pknox2: located in, IDA PMID:12412021
- Trim55: is active in, IBA | located in, EXP PMID:29435413; IEA
- Aldh3a1: is active in, IBA | located in, IDA PMID:25286108; NAS PMID:8148869; IEA
- Tgs1: located in, IEA; ISO PMID:12943661
- Ighg1: is active in, IDA PMID:28923960
- Cubn: located in, IDA (part of natural killer cell; part of uterus) PMID:11856751
- Sepsecs: located in, IDA PMID:16230358; ISS; IEA; ISO
- Icam4: located in, IDA PMID:12406883
- Mlkl: is active in, IBA | located in, IDA PMID:32200799; IDA PMID:32296175; ISS; IEA; 1 more
- Dnah8: located in, EXP PMID:16054618; IEA
- Akap8: located in, EXP PMID:19531803; IEA
- Actb: is active in, IBA | located in, IDA PMID:24327345; IDA PMID:29042633; IEA; ISO
- Rbm24: located in, IDA PMID:25217815; IEA
- Xrcc5: located in, IDA PMID:12604618; IEA
- Ddit3: is active in, IBA | located in, IDA PMID:1547942; IEA; ISO
- Hspa9: is active in, IBA | located in, TAS PMID:11900485; EXP PMID:8454632; IEA; ISO
- Hdac9: located in, TAS PMID:12711221; ISO
- Rpl11: located in, IDA PMID:21804542; IDA PMID:36517592; NAS PMID:36517592; IEA; 1 more
- Rap1a: located in, IDA PMID:22732430; ISS; IEA; ISO; 1 more
- Mlycd: located in, IDA PMID:26767982; ISS; IEA; ISO
- Psma4: is active in, IEA; ISO | located in, EXP PMID:22078707; IEA; ISO
- Reg4: located in, IEA; ISO; ISO PMID:12819006
- Senp2: located in, EXP PMID:11489887; IDA PMID:21183956; IEA; ISO
- Myo6: is active in, IBA | located in, IDA (part of cochlear inner hair cell) PMID:20016102; IDA PMID:21300049; IEA; ISO
- Setx: located in, EXP PMID:16644229; ISS; IEA; ISO
- Btg3: is active in, IBA | located in, IEA; ISO PMID:9632145
- Cdh5: located in, IDA PMID:24806444; IEA
- Txndc9: is active in, IBA | located in, IDA PMID:15009089; IEA
- Nrbp2: is active in, IBA | located in, IDA PMID:18619852; IEA
- Ankrd16: located in, IDA PMID:29769718; IEA
- Klhl41: is active in, IBA | located in, IDA PMID:18178185; IDA PMID:21368295; IDA PMID:22562206; IEA; 1 more
- Ctcfl: located in, IDA (part of spermatocyte; part of testis) PMID:12011441; IEA
- Irf7: located in, EXP PMID:15361868; IEA; ISO
- Ranbp9: is active in, IBA | located in, IDA PMID:14648869; EXP PMID:18710924; IEA; ISO; 1 more
- Trak1: located in, EXP PMID:24995978; ISS; IEA; ISO
- Vrk2: is active in, IBA | located in, EXP PMID:14645249; ISS; IEA; ISO
- Dnajb3: is active in, IBA | located in, IDA PMID:25446099; IEA
- Rnf17 (ring finger protein 17): located in, IDA PMID:16093322; IEA
- Atp1b3: located in, IDA PMID:10837135; IDA (part of blastoderm cell; part of compacted morula) PMID:10837135
- Mtmr6: is active in, IBA | located in, EXP PMID:24591580; IEA; ISO
- Atf4: located in, IDA PMID:15013631; IDA PMID:19232401; IDA PMID:22974638; IEA; 1 more
- Cbll1: located in, IDA PMID:29547716; IEA; ISO
- Bcl9: located in, IDA PMID:15574752; IDA (part of skeletal muscle satellite cell) PMID:19699733; IDA (part of myotube) PMID:19699733
- Cldn19: located in, IDA (part of metanephros) PMID:16427635
- Rab5a: located in, IDA PMID:18656450; IEA; ISO; ISO PMID:21266579
- Ncbp2: located in, NAS PMID:19648179; ISS; IEA; ISO
- Plaat3: is active in, IBA | located in, EXP PMID:18614531; EXP PMID:33854238; IEA; ISO
- Bnip1 (BCL2/adenovirus E1B interacting protein 1): located in, IEA; ISO PMID:7954800
- Brca2: located in, IDA PMID:11172592
- Apon: located in, ISA PMID:15256496
- Mcf2l (mcf.2 transforming sequence-like): is active in, IBA | located in, EXP PMID:17000758; ISS; IEA; ISO
- Smyd4: is active in, IBA | located in, IDA PMID:30110327; IEA; ISO
- Klf6: located in, IDA (part of epithelial cell; part of lens pit) PMID:15557439; IDA (part of epithelial cell; part of lens vesicle anterior epithelium) PMID:15557439; IDA (part of epithelial cell; part of lens vesicle equatorial epithelium) PMID:15557439; IDA (part of epithelial cell; part of lens vesicle posterior epithelium) PMID:15557439; 2 more
- Sprr2f: located in, IDA PMID:19301398; IEA
- Fbxo4: located in, EXP PMID:17081987; IEA; ISO
- Rpl36a: located in, IDA PMID:36517592; NAS PMID:36517592; IEA; ISO
- Limd1: located in, IDA PMID:18657804; IEA; ISO
- Tnip2: is active in, IDA PMID:11390377 | located in, IEA; ISO
- Eif4ebp1: located in, IC PMID:16142217; EXP PMID:18515545; IEA; ISO
- Prkci: located in, IDA (part of 2-cell stage embryo) PMID:10882525; IDA (part of 4-8 cell stage embryo) PMID:10882525; IDA PMID:14685273; ISS; 2 more
- Agtr1a: located in, IDA (part of blood vessel endothelial cell; part of cerebral cortex) PMID:15499027; IDA (part of blood vessel endothelial cell; part of arteriole endothelium) PMID:15499027
- Ripk4: is active in, IBA | located in, IDA PMID:22197488; IEA
- Nap1l4: located in, EXP PMID:21333655; ISS; IEA; ISO
- Lmtk2: located in, ISO PMID:15005709
- Bfsp2: located in, IDA PMID:12835653; EXP PMID:27559293; IEA; ISO
- Cyb5r4: is active in, IBA | located in, ISO PMID:10611283
- Ripk1: is active in, IBA | located in, EXP PMID:23283962; EXP PMID:7538908; IEA
- Il12b: located in, IDA PMID:11737071
- Serpinb9: located in, IDA PMID:16618603; IEA; ISO
- Wdr41: located in, IDA PMID:27617292; NAS PMID:27617292; IEA; ISO
- Mob2: is active in, IBA | located in, IDA PMID:21237165; IEA
- Atn1: located in, IDA PMID:12464607; IDA PMID:19681162
- Aqp11: located in, IDA PMID:16107722
- Tert: located in, IDA (part of myoblast) PMID:24970747; IEA
- Rest: located in, EXP PMID:24670762; IEA; ISO
- Mad1l1: located in, IDA PMID:17504913; ISO
- Trim10: is active in, IBA | located in, IDA PMID:11331580; ISS; IEA; ISO
- Sertad3: located in, ISA PMID:16098148
- Snca: is active in, IBA | located in, IDA (part of erythrocyte) PMID:17475220; IDA PMID:20457918; EXP PMID:31034892; IEA; 1 more
- Hipk3: is active in, IBA | located in, IDA PMID:11034606; IEA
- Adcy1: located in, IDA PMID:24482543; IEA; ISO
- Il1r2: located in, IDA PMID:23395675
- Pcdh15: located in, IDA PMID:16481439
- Stil: located in, ISO; ISO PMID:22349705
- Helb: located in, IDA PMID:26774285; IEA; ISO
- Tifab: is active in, IEA | located in, ISO PMID:26458771; ISO PMID:32101751
- Hopx (HOP homeobox): located in, EXP PMID:14516659; IEA
- Odam (odontogenic, ameloblast asssociated): is active in, IBA | located in, IDA (part of ameloblast) PMID:22387195; IDA (part of odontoblast) PMID:22387195; IDA (part of osteoblast) PMID:22387195; IEA; 1 more
- Krit1 (KRIT1, ankyrin repeat containing): located in, IDA PMID:22970292
- Aars1: is active in, ISS; IEA; ISO | located in, IEA; ISO
- Spred2: located in, EXP PMID:11493923; IEA; ISO
- Ftl1: is active in, IBA | located in, EXP PMID:25327288; IEA
- Prss42: located in, IDA PMID:23536369; IEA
- Dynlt4: is active in, IBA | located in, IDA PMID:23789093; IEA
- Macf1: is active in, IBA | located in, EXP PMID:18854161; IDA PMID:21295697; IEA; ISO
- Eef1d: located in, IDA (part of neuron) PMID:21597468; ISO
- Myd88: is active in, ISO | located in, TAS PMID:10465784; IEA; ISO
- Lacc1: located in, IDA PMID:30510070; IEA
- Pglyrp1: located in, EXP PMID:9660837; IEA
- Eif4g3: is active in, IDA (part of spermatid) PMID:35951695 | located in, IEA
- Iqcg (IQ motif containing G): is active in, IBA | located in, IDA PMID:24849454; IEA; ISO
- Rftn1: located in, IEA; ISO PMID:21266579
- Cirbp: located in, IDA PMID:17967451; ISS; IEA; ISO
- Tsga8: located in, IDA PMID:10993819; IEA
- Il11: is active in, IBA | located in, IDA (part of placenta) PMID:11737071
- Rhoh: located in, IDA PMID:17028588; IEA; ISO
- P3h1: located in, ISO PMID:10951563
- Hipk4: is active in, IBA | located in, IDA PMID:18022393; IEA
- Hoatz: located in, IDA PMID:32248064; IEA
- Rps6: located in, IDA PMID:12388085; NAS PMID:25901680; EXP PMID:36517592; IEA; 1 more
- Akt2: located in, EXP PMID:20189988; ISS; IEA; ISO
- Pitpnm1: is active in, IBA | located in, ISS
- Trim50: is active in, IBA | located in, EXP PMID:22792322; EXP PMID:24308962; EXP PMID:29604308; EXP PMID:36178239; 2 more
- Tekt3: located in, IDA (part of testis) PMID:17662146
- Ddias: is active in, IBA | located in, IDA PMID:17515607; IEA
- Sphk1: located in, IDA PMID:16118219; IMP PMID:27806293; IDA PMID:29662056; ISO; 2 more
- Neurod1: located in, IDA (part of pituitary gland) PMID:18388149; IEA; ISO
- Nap1l3: located in, EXP PMID:11161794; IEA
- Sgsm1: located in, IDA PMID:25220469; IEA; ISO
- Ufd1: located in, IDA PMID:18775783
- Dnaaf2: is active in, IBA | located in, IDA (part of ependymal cell; part of lateral ventricle) PMID:23525783; IDA (part of multiciliated epithelial cell; part of trachea epithelium) PMID:23525783; IEA; ISS; 1 more
- Gjb3: located in, IDA PMID:7889986
- Ksr1: is active in, IBA | located in, EXP PMID:10409742; EXP PMID:11741534; EXP PMID:12932319; EXP PMID:12941695; 3 more
- Tex10: located in, EXP PMID:22872859; IEA
- Mims1: located in, IDA PMID:29618611; IEA
- Fiz1: located in, IDA PMID:10409713; IEA
- Cavin3: is active in, IBA | located in, IDA PMID:23079727; IEA
- Sik2: is active in, IBA | located in, IDA PMID:12624099; IEA
- Nbr1: located in, EXP PMID:31916398; IEA; ISO
- Tenm1 (teneurin transmembrane protein 1): located in, IDA PMID:23026563; ISS; IEA
- Rbp1: located in, EXP PMID:10487743; IEA; ISO
- Spata24: is active in, IBA | located in, IDA (part of male germ cell) PMID:18418073; IEA
- Snd1: located in, IDA PMID:23571754; ISS; IEA; ISO
- Trim38: is active in, IBA | located in, EXP PMID:22539786; IEA
- Trim12a: is active in, IBA | located in, IDA PMID:11331580; IEA
- Bglap: located in, IDA PMID:15030764; IDA PMID:24391920; ISO
- Galnt3: is active in, IDA PMID:31882545
- Hint1: is active in, IBA | located in, EXP PMID:35605301; ISS; IEA; ISO
- Scai: located in, IDA PMID:19350017; IEA; ISO
- Foxp3: located in, IDA (part of CD4-positive, alpha-beta T cell) PMID:17028180; ISS; IEA; ISO
- Ccnd1: is active in, IBA; ISO | located in, IDA PMID:19531352; IDA PMID:21911473; ISS; IEA; 1 more
- Cfl1: is active in, IBA | located in, IDA PMID:15548599; IEA; ISO
- Rnf111: is active in, IBA | located in, IDA PMID:16601693; IEA; ISO
- Irf1 (interferon regulatory factor 1): located in, IDA PMID:17018642; IEA
- Hmmr: located in, EXP PMID:9556628; EXP PMID:9601097; IEA; ISO
- Gli2: located in, EXP PMID:10806483; IGI with Sufu PMID:16316410; IDA PMID:19286674; IDA (part of fibroblast) PMID:19684112; 1 more
- Mapkapk5: is active in, IBA | located in, IDA PMID:15538386; IDA PMID:15577943; IDA PMID:16973613; IDA PMID:20640477; 1 more
- Cd248: located in, IDA PMID:11489895
- Steep1 (STING1 ER exit protein 1): located in, EXP PMID:29374277; ISS; IEA; ISO
- Hdgfl3: located in, IDA (part of CNS neuron (sensu Vertebrata); part of cerebral cortex) PMID:14572309
- Rab11a: located in, IDA PMID:18656450
- Hspd1: located in, IDA (part of T cell) PMID:21874024; IEA; ISO
- Ak1: is active in, IBA | located in, IDA PMID:10557075; IEA; ISS
- Pla2g4f: located in, IDA PMID:15866882
- Ahcyl2: located in, EXP PMID:19220705; ISS; IEA
- Rab7: located in, IDA PMID:18656450
- Cidea: located in, IDA PMID:17080483
- Ddx39b: colocalizes with, IEA; ISO | located in, IEA
- Zic3 (zinc finger protein of the cerebellum 3): located in, IDA PMID:15207726; IEA
- Rad51 (RAD51 recombinase): located in, EXP PMID:12531026; IDA PMID:29955025; ISS; IEA; 1 more
- Vax2: located in, IDA (part of retinal ganglion cell; part of neural retinal epithelium) PMID:17043310
- Wee1: is active in, IBA | located in, IDA (part of oocyte; part of ovary) PMID:15459478
- Rpl9: located in, IDA PMID:36517592; NAS PMID:36517592; IEA; ISO
- Rapgef1: located in, IDA PMID:33139841; ISO
- Uaca: located in, IDA PMID:12761289; IDA PMID:14961764; IEA
- Ythdf1: is active in, IBA; ISO | located in, IDA PMID:32943573; IEA; ISO
- Sox10: located in, IDA PMID:19304657; IEA; ISO
- Melk: located in, IDA PMID:10417823; IEA
- Dtnbp1: located in, IDA PMID:11316798; IEA
- Hipk1: is active in, IBA | located in, IDA PMID:12529400; EXP PMID:18219322; IDA PMID:20579985; IEA; 1 more
- Plin5: located in, EXP PMID:17234449; IDA PMID:19717842; IEA
- Adig: is active in, IBA | located in, IDA PMID:15567149; IDA PMID:16132694
- Impact: is active in, IBA | located in, IDA PMID:23447528; IEA
- Ddb1: located in, EXP PMID:24357321; ISS; IEA; ISO
- Kdf1: located in, IDA PMID:24075906; IEA
- Nmnat1: located in, EXP PMID:19403820; IEA
- Sp7: located in, IDA PMID:22886301; IEA; ISO
- Dnaaf4 (dynein axonemal assembly factor 4): located in, IDA PMID:23872636; ISS; IEA; ISO
- Ofcc1: located in, IDA PMID:19766735; IDA PMID:22242126
- Maf: located in, IDA (part of renal proximal convoluted tubule) PMID:15249232
- Dlx5: located in, IDA (part of forebrain) PMID:10516593
- Swap70: is active in, IBA | located in, EXP PMID:10382743; IEA; ISO
- Cfap70: is active in, IMP PMID:37352829
- Tlx2: located in, IDA PMID:9738002
- Poc1a: located in, IDA (part of chondrocyte) PMID:26496357; IDA (part of Sertoli cell) PMID:26496357
- Cd2ap: is active in, IBA | located in, IDA PMID:10913159
- Mad2l1: located in, IDA PMID:17504913; ISS; IEA; ISO
- Prep: located in, IDA PMID:37189369; IDA PMID:9538240; IEA
- Rab11b (RAB11B, member RAS oncogene family): located in, IDA PMID:18656450
- Mxra8: located in, EXP PMID:18366072; EXP PMID:29702220; IEA
- Tnfaip8l3: is active in, IBA | located in, IDA PMID:25479791; IEA; ISO
- Celf3: is active in, IBA | located in, IDA PMID:17393433; IDA PMID:25145264; IEA; ISO
- Tbp: located in, IDA PMID:12665565
- Naca (nascent polypeptide-associated complex alpha polypeptide): is active in, IBA | located in, IDA PMID:9488445; IEA; ISO
- Rps4x: located in, NAS PMID:25901680; EXP PMID:36517592; IEA; ISO
- Lgi1: located in, EXP PMID:16787412; IDA PMID:26269648; IEA
- Sdccag8: located in, IDA (part of cerebral cortex) PMID:25088364
- Areg: located in, IDA PMID:8588926
- Cdk14: is active in, IBA | located in, IDA (part of motor neuron; part of spinal cord) PMID:9202329; IEA
- Prx: is active in, IBA | located in, EXP PMID:10671475; IDA PMID:15282162; EXP PMID:9488714; ISS; 2 more
- Dst: is active in, IBA | located in, IDA PMID:19932097; ISS; ISO
- Rnf115: is active in, IBA | located in, EXP PMID:12972561; IEA; ISO
- Naa50: located in, EXP PMID:16484612; ISS; IEA; ISO; 1 more
- Eml1: located in, EXP PMID:24859200; IEA
- Kcnq1: is active in, IDA PMID:19218243 | located in, ISS; IEA; ISO
- Prkcd (protein kinase C, delta): located in, IDA (part of 4-8 cell stage embryo) PMID:10882525; ISS; IEA; ISO
- Nucb2: located in, IDA PMID:10915798; IEA
- Samsn1: is active in, IBA | located in, IEA; ISO PMID:11536050
- Ift81: located in, IDA PMID:32233951; IDA PMID:41182177; IEA
- Ghrl: located in, IDA PMID:10930375
- Cdv3 (carnitine deficiency-associated gene expressed in ventricle 3): is active in, IBA | located in, IDA PMID:12606058; IEA
- Scn3a: located in, IDA (part of cardiac muscle cell; part of ventricle cardiac muscle) PMID:15746173
- Mecp2: located in, IDA PMID:17546630
- Scgb1b27: located in, IDA (part of Sertoli cell; part of seminiferous tubule) PMID:14998910
- Ier2: located in, IDA PMID:2247083; IEA; ISO
- Vav3: is active in, IBA | located in, IDA PMID:15728722
- Ythdf2: is active in, IBA | located in, IDA PMID:28867294; IDA PMID:32943573; IEA; ISO
- Crip1: located in, ISO; ISS PMID:20415737
- Afmid: is active in, IBA | located in, IDA PMID:12411446; IEA
- Sox13: located in, IDA PMID:10871192; IEA; ISO
- Casp4: is active in, IDA PMID:16670335; IBA | located in, IEA
- Rpgrip1l: located in, IEA; ISO PMID:17558409 | part of, IDA PMID:21565611
- Rhox5: located in, IDA (part of germ cell of testis) PMID:9769172
- Trim45: is active in, IEA; ISO | located in, ISS; IEA
- Pomc: located in, IDA PMID:18388149
- Ephx2: located in, EXP PMID:21217101; EXP PMID:7840649; IEA
- Nek8: located in, EXP PMID:16267153; IEA; ISO
- Dnajc7: located in, EXP PMID:14573755; IEA; ISO
- Ndc1: located in, IDA (part of spermatocyte) PMID:24045954
- Terf2ip: located in, IDA PMID:20622870; IEA; ISO
- Gli1: is active in, ISO | located in, IDA PMID:11717126; IDA (part of fibroblast) PMID:11821712; IGI with Sufu PMID:16316410; IDA PMID:19015273; 4 more
- Bin1: located in, EXP PMID:12668730; IEA; ISO
- Cdc5l: located in, EXP PMID:10570151; IEA; ISO
- Prkcz: located in, IDA (part of 2-cell stage embryo) PMID:10882525; IDA (part of CNS neuron (sensu Vertebrata)) PMID:12871585; IDA PMID:14730360; ISS; 2 more
- Snorc: located in, EXP PMID:21624478; IEA
- Ahsa1: located in, ISS
- Prdx5: is active in, IBA | located in, ISS; IEA; ISO; ISS PMID:10514471
- Ppp1r1b: is active in, IBA | located in, TAS PMID:1533862; IDA (part of striatum neuron) PMID:18496528; IEA
- Acta2: located in, IDA (part of myoblast) PMID:17717145; IDA PMID:21708977; IDA (part of hepatic stellate cell) PMID:29636669; IDA PMID:35087169; 3 more
- Nxt2: located in, IDA PMID:16790844; IEA
- Bex6: is active in, IBA | located in, IDA PMID:15958283; IEA; ISO
- Eef1a1: located in, IDA (part of CNS neuron (sensu Vertebrata)) PMID:15013623; IDA PMID:19856081; IEA; ISO
- Syk: located in, IEA; ISO PMID:23071339
- Socs7: is active in, ISO | located in, EXP PMID:15242778; IEA; ISO
- Agl: located in, IDA PMID:17908927; IEA; ISO
- Hif1a: located in, EXP PMID:15225651; IEA; ISO
- Axdnd1: located in, IMP PMID:35386379; IEA; ISO
- Iigp1: is active in, IDA PMID:16304607; IDA PMID:18784077 | located in, IEA
- Setdb1 (SET domain, bifurcated 1): is active in, ISS; ISO | located in, ISS; IEA; ISO
- Pafah1b3: is active in, IBA | located in, IDA PMID:12551946; IEA
- Nsun7: located in, IDA PMID:41381527; IEA
- Tardbp: located in, EXP PMID:30464263; IEA; ISO
- Trappc12: located in, NAS PMID:27066478
- Dazl: is active in, IBA | located in, IDA PMID:15081113; IDA PMID:9288969; IEA; ISO
- Acot1: located in, TAS PMID:10567408; IEA
- Tcf3: located in, ISO; ISS
- Ccdc40: is active in, IBA | located in, EXP PMID:21131972; IDA PMID:21131974; IEA
- Dyrk1a: located in, IDA (part of neuron; part of neocortex; part of neuron; part of CA1 field of hippocampus) PMID:21878370; ISS; ISO
- Dppa5a: is active in, IBA | located in, IDA PMID:16872451; IDA PMID:19796622; IEA
- Gk5: located in, IDA PMID:28607088; IEA
- Tgtp2: located in, EXP PMID:19285957; IEA
- Rps20: located in, NAS PMID:25901680; EXP PMID:36517592; IEA; ISO
- Cnp: is active in, IBA | located in, IDA PMID:29350434; IEA; ISO
- Sh2d3c: located in, EXP PMID:10692442; EXP PMID:17174122; EXP PMID:20956287; IEA; 1 more
- Lrpprc: located in, IDA PMID:12071956
- Hook1 (hook microtubule tethering protein 1): is active in, IBA | located in, EXP PMID:12075009; ISS; IEA; ISO
- Trim65: is active in, IEA; ISO | located in, IDA PMID:28031478; ISS; IEA; ISO
- Card6: is active in, IDA PMID:32102753 | located in, ISA PMID:12775719
- Armc5: is active in, ISO | located in, EXP PMID:28169274; ISS; IEA; ISO
- Cdk16: is active in, IBA | located in, IDA PMID:26305884; IEA; ISO
- Prkn: is active in, IBA | located in, IDA PMID:24187134; ISS; ISO; IEA
- Inppl1: located in, IDA PMID:14502564
- Dyrk2: is active in, IBA | located in, ISS; IEA; ISO; ISO PMID:9748265
- Tspan33: located in, EXP PMID:30463011; IEA; ISO
- Frg1: located in, EXP PMID:20970242; IEA; ISO
- Naa10: located in, IDA PMID:12888564; IEA; ISO
- Parva: is active in, IBA | located in, IDA PMID:11171322
- Cst8: is active in, IBA | located in, IDA (part of caput epididymis) PMID:7619504
- Ttc5: located in, EXP PMID:15448695; EXP PMID:18833288; IDA PMID:22362889; EXP PMID:25168243; 3 more
- Rnf14 (ring finger protein 14): is active in, IBA | located in, ISS; IEA; ISO; ISS PMID:11322894
- Rpl12 (ribosomal protein L12): located in, IDA PMID:11809816; IDA PMID:36517592; NAS PMID:36517592; ISS; 2 more
- Qtgal (queuosine-tRNA galactosyltransferase): is active in, ISS; IBA; IEA; ISO | located in, ISS; IEA
- Amh: located in, IDA (part of mesenchymal stem cell; part of gonadal mesenchyme) PMID:15789443; IDA (part of primary sex cord) PMID:16207837
- Tradd: is active in, ISO | located in, IDA PMID:16702408; EXP PMID:22561347; IEA; ISO
- Fchsd1: located in, EXP PMID:26567222; IEA
- Rgs18: located in, IDA PMID:11342430; IEA
- Pla2g4e: located in, IDA PMID:15866882
- Rps16: located in, NAS PMID:25901680; EXP PMID:36517592; IEA; ISO
- Piwil2: located in, IDA PMID:19114715; IDA PMID:20014101; EXP PMID:20439430; IDA PMID:21539824; 3 more
- Arl16: located in, EXP PMID:35196065; IEA; ISO
- Hmgb1: located in, IDA (part of brain) PMID:12609598; EXP PMID:17114460; EXP PMID:20819940; IDA (part of 1-cell stage embryo) PMID:9767109; 4 more
- Mbd3: located in, IDA PMID:17546630
- Snai2: located in, IDA (part of 1-cell stage embryo) PMID:20046880; IDA (part of 2-cell stage embryo) PMID:20046880; IDA (part of 4-8 cell stage embryo) PMID:20046880; IDA (part of inner cell mass) PMID:20046880; 2 more
- Odc1: is active in, IBA | located in, IDA PMID:19449338
- Snx17: located in, IDA PMID:12169628; ISS; IEA; ISO
- Six4: located in, EXP PMID:8628654; IDA PMID:9990334; IEA
- Mcm3ap: is active in, IBA | located in, IDA PMID:10733502; EXP PMID:20507984; IEA; ISO
- Nes: located in, IDA (part of epithelial cell; part of pancreas primordium dorsal bud) PMID:14706696; IDA (part of neural stem cell; part of telencephalon ventricular layer) PMID:17901127; IDA (part of neuron; part of brain) PMID:18614158; IDA (part of neuron) PMID:19036983; 4 more
- Usp22: located in, EXP PMID:35900990; IEA
- Ggnbp2: is active in, IBA | located in, IDA PMID:15642376
- Trim62: is active in, ISS; IBA; ISO | located in, ISS; IEA; ISO | part of, IEA
- Sfn: is active in, IBA | located in, IDA PMID:16710422; IEA; ISO
- Cfap299: located in, IDA PMID:30820741; IEA
- Fbxo47: located in, IDA PMID:35310947
- Ddx3x: is active in, ISO | located in, EXP PMID:25050112; ISS; IEA; ISO
- Cib2: is active in, IBA | located in, IDA PMID:23023331; IEA
- Nlrc3 (NLR family, CARD domain containing 3): located in, ISS; IEA; ISO; ISS PMID:15705585
- Gorab (golgin, RAB6-interacting): located in, IDA PMID:12783284; IEA; ISO
- Arb2a: located in, IDA PMID:29311329; IEA
- Ankrd54: is active in, IBA | located in, IDA PMID:19064729; IEA
- Camk4: is active in, IBA | located in, IDA PMID:15719015; IEA
- Srrd: is active in, IBA | located in, IDA PMID:28802827; IEA
- Actl7a: is active in, IBA | located in, EXP PMID:12672658; IDA PMID:21278383; IDA PMID:36734600; IEA; 1 more
- Runx2: located in, IDA (part of lower jaw mesenchyme) PMID:17182356; IDA (part of mandible condylar process) PMID:17182356; IDA PMID:35922041; IDA PMID:15225881; 1 more
- Trim6: is active in, IBA; ISO | located in, IDA PMID:11331580; EXP PMID:22328504; IEA; ISO
- Dusp9: located in, IDA PMID:11988087; IEA
- Usp40: is active in, ISO | located in, EXP PMID:35605301; IEA
- Jak2: is active in, ISO | located in, TAS PMID:12147240; IEA; ISO
- Qtrt1: located in, IDA PMID:19414587; IEA
- Gtsf1: located in, IDA (part of spermatocyte; part of testis) PMID:17919994; IDA (part of spermatid; part of testis) PMID:17919994; EXP PMID:19735653; IEA
- Mid1: is active in, IBA | located in, IDA PMID:15070402; IEA
- Phb1: located in, IDA PMID:29324904; IEA; ISO
- Rab34: located in, EXP PMID:12475955; IEA
- Nox3: located in, IDA PMID:17140397
- Kif5b: is active in, IBA | located in, IDA PMID:16018997
- Atg4b: is active in, IBA | located in, IDA PMID:14530254; IEA; ISO
- Hey2: located in, IDA PMID:21290414
- Tgm2: located in, ISA PMID:7911253
- Tmem235: located in, IDA PMID:21689651
- Gnai3: is active in, IBA | located in, IDA PMID:8192889; IEA; ISO
- Ccno: is active in, IBA | located in, IDA PMID:24747639; IEA; ISO
- Eppk1: is active in, IBA | located in, IDA PMID:12791695; IDA PMID:20926261
- Alox5: located in, IDA PMID:12140292; EXP PMID:7629107; IEA; ISO
- Fgd1: is active in, IBA | located in, IDA PMID:12913069; IEA
- Stat4: is active in, IDA PMID:20876105; IBA | located in, IEA
- Chuk: is active in, IBA; ISO | located in, TAS PMID:9597130; IEA; ISO
- Rsrc1: is active in, IBA | located in, IDA PMID:15798186; IEA
- Trappc4: located in, NAS PMID:27066478; IEA
- Rab31: located in, IDA PMID:25568335
- Klhdc10: is active in, IEA; ISO | located in, EXP PMID:23102700; IEA
- Slc23a1: located in, IDA PMID:18668520; ISO
- Sirt3: located in, EXP PMID:11056054; IDA PMID:11056054; IEA
- Eif4g2: located in, IDA PMID:12388085
- Trim13: is active in, IBA | located in, IDA PMID:11331580; ISO
- Zc3h12a: located in, IDA PMID:19322177; EXP PMID:21971051; IDA PMID:26000482; IDA PMID:26255671; 2 more
- Pla2g2e: located in, EXP PMID:11922621; IEA; ISO
- Sertad1: is active in, IBA | located in, IDA (part of cardiac muscle cell) PMID:24211589; IEA; ISO PMID:16098148
- Fez1: is active in, IBA | located in, IDA PMID:15649943
- Kcnn3: located in, IDA PMID:16055520
- Sh3glb1 (SH3-domain GRB2-like B1 (endophilin)): located in, EXP PMID:17381077; IEA; ISO
- Arpp21: is active in, IBA | located in, TAS PMID:8869551; IEA | part of, IDA PMID:29581509
- Itch: is active in, IBA | located in, IDA (part of T-helper 1 cell) PMID:14973438; ISS; IEA; ISO
- Alox12: located in, IDA PMID:7868854; IEA; ISO

GO term: cytoplasm
The contents of a cell excluding the plasma membrane and nucleus, but including other subcellular structures.
Identifier: GO:0005737
Parent terms: is a cellular anatomical structure; part of intracellular anatomical structure
Child terms with annotated genes: cytoplasmic ubiquitin ligase complex (18); protein phosphatase type 1 complex (22); cytoplasmic exosome (RNase complex) (14); cytoplasmic cyclin-dependent protein kinase holoenzyme complex (2); phagophore assembly site (38); polkadots (2); mitochondrion (1989); vacuole (755); endoplasmic reticulum (2084); endoplasmic reticulum-Golgi intermediate compartment (117); Golgi apparatus (1604); cytosol (4562); eukaryotic translation initiation factor 2 complex (6); eukaryotic translation initiation factor 2B complex (5); eukaryotic translation initiation factor 3 complex (15); eukaryotic translation elongation factor 1 complex (3); nascent polypeptide-associated complex (3); cytoplasmic microtubule (132); neurofilament (13); cell cortex (367); acetolactate synthase complex (1); phosphorylase kinase complex (5); protein farnesyltransferase complex (2); Rab-protein geranylgeranyltransferase complex (4); phenylalanine-tRNA ligase complex (2); sulfate adenylyltransferase complex (ATP) (1); eukaryotic translation initiation factor 4F complex (10); sarcoplasm (101); glutamate-cysteine ligase complex (2); translation release factor complex (3); membrane coat (102); SNARE complex (48); SCAR complex (11); PAN complex (2); cytoplasmic vesicle (2322); N-terminal protein acetyltransferase complex (11); G-protein beta/gamma-subunit complex (2); mitochondrial cloud (1); Atg12-Atg5-Atg16 complex (6); proteasome storage granule (2); methylosome (14); pICln-Sm protein complex (6); SMN-Sm protein complex (17); Scrib-APC-beta-catenin complex (3); keratohyalin granule (4); cytoplasmic ribonucleoprotein granule (275); UFD1-NPL4 complex (2); microbody (158); glycogen granule (8); RAVE complex (3); contractile muscle fiber (268); multi-eIF complex (2); translation initiation ternary complex (1); tricarboxylic acid cycle heteromeric enzyme complex (13); electron transfer flavoprotein complex (3); perinuclear region of cytoplasm (907); signal recognition particle (23); Ski complex (3); germ plasm (26); yolk (1)
